microRNA set: leukotriene receptor activity (GO:0004974)
Species: Homo sapiens
Database: miEAA, GO Annotations indirect mature

microRNAs (36):
- hsa-miR-7113-3p
- hsa-miR-6887-3p
- hsa-miR-3162-3p
- hsa-miR-107
- hsa-miR-1237-3p
- hsa-miR-500a-5p
- hsa-miR-4768-5p
- hsa-miR-605-3p
- hsa-miR-6891-3p
- hsa-miR-4667-3p
- hsa-miR-6507-3p
- hsa-miR-9500
- hsa-miR-3714
- hsa-miR-6873-3p
- hsa-miR-6870-3p
- hsa-miR-5196-5p
- hsa-miR-4749-3p
- hsa-miR-4747-5p
- hsa-miR-8080
- hsa-miR-4469
- hsa-miR-4287
- hsa-miR-103a-3p
- hsa-miR-627-3p
- hsa-miR-6833-3p
- hsa-miR-335-5p
- hsa-miR-1248
- hsa-miR-6072
- hsa-miR-6832-3p
- hsa-miR-6867-3p
- hsa-miR-4685-3p
- hsa-miR-3126-3p
- hsa-miR-6868-3p
- hsa-miR-1264
- hsa-miR-6729-3p
- hsa-miR-874-5p
- hsa-miR-1470
